# PAX3 (paired box 3)

Organism: Homo sapiens
Source: DoRothEA, low-confidence levels D and E
Confidence scale: A (highest, curated) to E (lowest, predicted from motifs or co-expression)

Confidence D, negative mode of regulation (1):
DCT

Confidence D, positive mode of regulation (9):
- BCL2L1 (BCL2 like 1)
- CXCR4 (C-X-C motif chemokine receptor 4)
- DPYSL2 (dihydropyrimidinase like 2)
- ETS1 (ETS proto-oncogene 1, transcription factor)
- MET (MET proto-oncogene, receptor tyrosine kinase)
- MITF (melanocyte inducing transcription factor)
- RNMT (RNA guanine-7 methyltransferase)
- SHH (sonic hedgehog signaling molecule)
- WT1 (WT1 transcription factor)
